PD232769
Homo sapiens, Probes & Drugs

Targets (4):
- BLM (BLM RecQ like helicase): biochemical pActivity 4.5
- MAPT (microtubule associated protein tau): biochemical pActivity 4.92
- TP53 (tumor protein p53): biochemical pActivity 4.82
- POLB (DNA polymerase beta): biochemical pActivity 4.35
